Desulfotalea psychrophila LSv54: curated Gene Ontology annotations
Source: UniProt-GOA
Evidence codes: EXP inferred from experiment

O-succinylbenzoate synthase activity (molecular function, GO:0043748)
- menC (o-succinylbenzoate synthase): enables, EXP PMID:24872444
